Transcription factor: ZNF677 (zinc finger protein 677)
Species: Homo sapiens
Database: ChEA3 tissue library, liver
Content: genes co-expressed with the factor in samples of this tissue

Co-expressed genes (300):
ZNF93 ZFP82 KDM5B ZNF229 ZNF14 ZNF486 GPX8 ZNF286A PAPSS1 NUDT11 ZNF737 ZNF880 YIPF5 ZNF354C ZNF827 MEX3C TSPYL3 KLHL7 ARMCX1 ZFP28 RP11-382A20.3 FUT8 GNAI3 ZNF518B ZNF431
ARMCX2 COG6 ZNF626 SGTB RCN2 HDAC2 LHFPL2 ADAM17 MLLT11 SPARC LAMB1 P4HA2 MAGED2 GJA1 ADD3 PRRC1 EPHA4 PPP2R3A ZNF85 SPART FKBP14 ZNF549 ZNF667 MTMR2 ZNF738
YEATS2 LAMC1 LCA5 ZNF702P G3BP2 EXOC1 STARD3NL MB21D2 ARL10 ADAM10 TRAM1L1 ZNF28 RNF24 TRPC1 ZNF714 ZNF426 ZFP37 TTC3 SLC39A10 KLHL9 ARSK ZNF430 CERS5 POLI GALNT7
ZFP42 RP11-255H23.2 MAP4K5 UGGT2 PTPN13 UBE2Q2 HYCC1 PLEKHA8 PGM2L1 MANBA AP3B1 TMEM87B CCSER1 DNAJC18 MPZL1 ZC2HC1A CCNG2 TMEM165 MYO9A ZSCAN12 MFGE8 RAB23 COLEC12 APAF1 ZNF468
LAYN VPS35 PPP4R1L ZNF681 NPEPPS MAML2 ELOVL4 FBXO42 MEAK7 SH3GLB1 PNMA8A MTMR9 KCTD16 WDR41 ZNF649 FAXC TMEM200A ZNF285 RBPJ ZNF532 PCDHA10 APPL1 FAR1 TMED3 ZNF260
WDFY1 SAMTOR MORF4L1 IGF2BP3 ZNF607 CDK7 CRISPLD1 GNPDA2 TCEAL9 ARFGEF1 MACIR REST PJA1 SLC9D1 B4GALT4 GPR161 DPF2 NACAD XKR6 GLG1 SLC4A8 FNBP1L INPP5F POPDC1 MAP9
APBB1 RHOBTB3 BBX CCDC141 USP46 NRCAM SPTLC2 STON1 LRRC1 DPY19L3 ZNF134 TNIK NNAT ANKRD50 APH1B FBLIM1 IGDCC4 FOCAD NAALAD2 BTBD10 PPP3CA DESI2 HACE1 MXRA7 COMMD2
SSBP2 DDX50 POLR2B SPTLC1 MAGEH1 MED17 VPS4B PRMT2 BEND6 NECAB1 CIMAP3 SERPINH1 EFNB2 P3H1 GABRB1 SEMA6D UBXN7 COPB1 RGS17 ACTR8 SCUBE3 SCRN1 TMSB15B ZNF432 ZNF391
TUSC3 STARD6 HSF2 CASP3 SESTD1 LRP12 SLC35E1 DYM FBXL2 PAM MTF2 ZNF614 SEC31A CALU CBL TYRO3 RNF41 SCN3B RPGRIP1L PYGO1 TPM4 LRRC41 COPB2 ZNF555 FZD7
P3H2 AC063976.7 DDHD2 SEPTIN7 MINDY2 LUZP1 SVOPL CAB39L ASAP2 BTBD7 USP53 DEGS1 EXT2 NAV1 METTL9 ZNF660 NSMAF ZNF43 CAND1 ZNF415 GLB1 COPS4 RBMS2 JHY FAM218A
DUSP11 DBN1 ARMCX3 VLDLR SMARCAD1 POFUT3 ARHGAP21 ZNF136 PHACTR2 BBS7 BMPR1A ZNF567 ZNF711 RNMT RPL15 TMEM237 CCDC136 SPRED3 POFUT4 RC3H2 COG5 STC2 IKBIP TLCD5 ESCO1
RAB34 SUCO GCNT1 DHX32 ZNF610 ARPP19 FZD3 KATNBL1 CTBP2 YWHAZ RARS2 ZNF568 UBASH3B GMEB1 ADAMTS6 ZNF184 PRSS35 CNEP1R1 ZNF625 RLF HNRNPLL MSX2 BEX4 TET1 MAP1B
